Gene group: Retromer (RETRO)
Species: Drosophila melanogaster
Database: FlyBase gene groups
Identifier: FBgg0000196
Parent terms: subgroup of Intracellular transport coat, scaffold and adaptor proteins (ITCSAP)

Members (6):
- Snx1 (Sorting nexin 1)
- Snx3 (Sorting nexin 3)
- Snx6 (Sorting nexin 6)
- Vps26 (Vacuolar protein sorting 26)
- Vps29 (Vacuolar protein sorting 29)
- Vps35 (Vacuolar protein sorting 35)
